Organism: Homo sapiens
Source: miEAA, NPInter mature

microRNAs (21):
hsa-miR-1228-3p, hsa-miR-1910-5p, hsa-miR-1915-3p, hsa-miR-194-3p, hsa-miR-19a-3p, hsa-miR-19b-1-5p, hsa-miR-19b-2-5p, hsa-miR-23b-3p, hsa-miR-29b-1-5p, hsa-miR-30a-3p, hsa-miR-30d-3p, hsa-miR-30e-3p, hsa-miR-3175, hsa-miR-3179, hsa-miR-3202, hsa-miR-335-3p, hsa-miR-509-3-5p, hsa-miR-509-3p, hsa-miR-615-3p, hsa-miR-623, hsa-miR-92a-2-5p

microRNA set: WWP2
